endoplasmic reticulum signal sequence receptor activity
Xenopus laevis, Gene Ontology annotations

Binding to an endoplasmic reticulum signal peptide, a short stretch of amino acids found in a protein that acts as a signal to localize the protein to the endoplasmic reticulum.

Identifier: GO:0030942
Synonyms: ER signal peptide binding
Parent terms: is a signal sequence receptor activity
Aspect: molecular function
Evidence codes: IEA electronic annotation

Genes annotated directly: enables, IEA (4):
srp14.S srp68.L srp14.L srp68.S
